Disease: multiple mitochondrial dysfunctions syndrome 3
Species: Homo sapiens
Database: Rat Genome Database disease ontology annotations
Description: A multiple mitochondrial dysfunctions syndrome that is characterized by loss of previously acquired developmental milestones in the first months or years of life, and has material basis in autosomal recessive inheritance of homozygous mutation in the iron-sulfur cluster assembly factor IBA57 gene on chromosome 1q42.
Identifier: DOID:0080135
Synonyms: IBA57 deficiency; MMDS3
Parent terms: is a autosomal recessive disease; is a multiple mitochondrial dysfunctions syndrome
Evidence codes: IAGP association of genotype and phenotype

Genes annotated directly (1):
- IBA57 (iron-sulfur cluster assembly factor IBA57): IAGP from ClinVar; IAGP from OMIM; IAGP from ClinVar PMID:17576681; 5 more
